Relations of Homo sapiens CHRNA7 in MSigDB transcription factor motif sets, through Pathway Commons

CHRNA7 has its expression controlled by MYC; TCF3.